# nuclear polyadenylation-dependent CUT catabolic process

Organism: Saccharomyces cerevisiae S288C
Source: Gene Ontology annotations
Aspect: biological process
Evidence codes: IBA biological aspect of ancestor; IEA electronic annotation; IGI genetic interaction; IMP mutant phenotype

The chemical reactions and pathways occurring in the nucleus and resulting in the breakdown of a cryptic unstable transcript (CUT), initiated by the enzymatic addition of a sequence of adenylyl residues (polyadenylation) at the 3' end the target CUT.

Genes annotated directly (10):
- AIR1 (TRAMP complex RNA-binding subunit): involved in, IGI with AIR2 PMID:18591258; IBA
- AIR2 (TRAMP complex RNA-binding subunit): involved in, IGI with AIR1 PMID:18591258; IBA
- DIS3 (exosome catalytic subunit DIS3): involved in, IMP PMID:15935759
- LRP1 (Lrp1p): involved in, IMP PMID:16973436; IGI with MPP6 PMID:18591258; IMP PMID:18591258
- MPP6 (Mpp6p): involved in, IGI with LRP1 PMID:18591258; IMP PMID:18591258
- MTR3 (exosome non-catalytic core subunit MTR3): involved in, IMP PMID:18591258
- PAP2 (non-canonical poly(A) polymerase PAP2): involved in, IGI with RRP6 PMID:15935759; IMP PMID:15935759; IMP PMID:16973436; IMP PMID:18007593; 2 more
- RRP6 (exosome nuclease subunit RRP6): involved in, IGI with PAP2 PMID:15935759; IMP PMID:15935759; IMP PMID:16973436; IMP PMID:18007593; 1 more
- SKI6 (exosome non-catalytic core subunit SKI6): involved in, IMP PMID:18591258
- TRF5 (non-canonical poly(A) polymerase TRF5): involved in, IGI with PAP2 PMID:18007593; IEA

Identifier: GO:0071039
Parent terms: is a nuclear RNA surveillance; is a CUT catabolic process
